Organism: Homo sapiens
Source: Gene Ontology annotations
Aspect: biological process
Evidence codes: IBA biological aspect of ancestor; IDA direct assay; IEA electronic annotation; TAS traceable author statement

Genes annotated directly (6):
- CTBS (chitobiase): involved in, IDA PMID:1527079; IDA PMID:16794344; IBA; IEA
- CHI3L2 (chitinase 3 like 2): involved in, IBA
- CHI3L1 (chitinase 3 like 1): involved in, IBA
- CHIT1 (chitinase 1): involved in, IDA PMID:19725875; TAS PMID:9748235; IBA; IEA
- CHIA (chitinase acidic): involved in, IDA PMID:19435888; IBA; IEA
- OVGP1 (oviductal glycoprotein 1): involved in, IBA

GO term: chitin catabolic process
The chemical reactions and pathways resulting in the breakdown of chitin, a linear polysaccharide consisting of beta-(1->4)-linked N-acetyl-D-glucosamine residues.
Identifier: GO:0006032
Synonyms: beta-1,4-linked N-acetylglucosamine catabolic process; beta-1,4-linked N-acetylglucosamine catabolism; chitin breakdown; chitin catabolism; chitin degradation
Parent terms: is a aminoglycan catabolic process; is a chitin metabolic process; is a glucosamine-containing compound catabolic process
